Phenotype: path curvature variant
Species: Caenorhabditis elegans
Database: WormBase phenotype annotations
Description: Animals exhibit variations in the extent to which the overall path of movement is curved, compared to control animals.
Identifier: WBPhenotype:0002335
Parent terms: is a locomotor coordination variant
Child terms with annotated genes: path curvature increased (100); path curvature decreased (101)

Genes whose perturbation gives this phenotype (58):
- 21ur-11728 (ncRNA): (allele) WBPaper00043908
- 21ur-13027 (ncRNA): (allele) WBPaper00043908
- acr-6 (AcetylCholine Receptor): (allele) WBPaper00043908
- C27H5.10 (ncRNA): (allele) WBPaper00043908
- C27H5.9 (ncRNA): (allele) WBPaper00043908
- cat-2 (Biopterin-dependent aromatic amino acid hydroxylase family profile domain-containing protein;Tyrosine 3-monooxygenase): (allele) WBPaper00043908
- daf-7 (Dauer larva development regulatory growth factor daf-7): (allele) WBPaper00043908
- del-9 (DEgenerin Like): (allele) WBPaper00043908
- egl-1 (Programmed cell death activator egl-1): (allele) WBPaper00043908
- egl-12: (allele) WBPaper00043908
- egl-21 (Carboxypeptidase E): (allele) WBPaper00043908
- egl-23 (Potassium channel domain-containing protein): (allele) WBPaper00043908
- egl-47 (putative G-protein coupled receptor egl-47): (allele) WBPaper00043908
- egl-8 (1-phosphatidylinositol 4,5-bisphosphate phosphodiesterase;1-phosphatidylinositol 4,5-bisphosphate phosphodiesterase beta egl-8;Phosphoinositide phospholipase C): (allele) WBPaper00043908
- ets-10 (ETS class transcription factor): (allele) WBPaper00043908
- flp-3 (TPLGTMRF-amide): (allele) WBPaper00043908
- gar-2 (G-protein coupled receptors family 1 profile domain-containing protein;Muscarinic acetylcholine receptor gar-2): (allele) WBPaper00043908
- goa-1 (Guanine nucleotide-binding protein G(o) subunit alpha): (allele) WBPaper00043908
- gon-2 (LSDAT_euk domain-containing protein;Transient receptor potential channel): (allele) WBPaper00043908
- gpa-10 (Guanine nucleotide-binding protein alpha-10 subunit): (allele) WBPaper00043908
- gpa-12 (Guanine nucleotide-binding protein alpha-12 subunit): (allele) WBPaper00043908
- gpa-5 (Guanine nucleotide-binding protein alpha-5 subunit): (allele) WBPaper00043908
- ins-2 (putative insulin-like peptide beta-type 2): (allele) WBPaper00043908
- ins-22 (putative insulin-like peptide alpha-type 2): (allele) WBPaper00043908
- ins-3 (putative insulin-like peptide beta-type 3): (allele) WBPaper00043908
- ins-30 (INSulin related): (allele) WBPaper00043908
- ins-31 (INSulin related): (allele) WBPaper00043908
- ins-35 (INSulin related): (allele) WBPaper00043908
- M01A10.7 (ncRNA): (allele) WBPaper00043908
- nlp-18 (Neuropeptide-Like Protein): (allele) WBPaper00043908
- nlp-2 (Neuropeptide-Like Protein): (allele) WBPaper00043908
- nlp-8 (SFDRMGGTEFGLM): (allele) WBPaper00043908
- ocr-4 (Ion transport domain-containing protein): (allele) WBPaper00043908
- odr-3 (Guanine nucleotide-binding protein alpha-17 subunit): (allele) WBPaper00043908
- pdl-1 (Phosphodiesterase delta-like protein): (allele) WBPaper00043908
- pkc-1 (Protein kinase C;Protein kinase C-like 1B): (allele) WBPaper00043908
- scc-2 (Nipped-B-like protein scc-2): (allele) WBPaper00043908
- snf-6 (Sodium-dependent acetylcholine transporter): (allele) WBPaper00043908
- sng-1 (Synaptogyrin homolog 1): (allele) WBPaper00043908
- T01B6.1 (uncharacterized protein): (allele) WBPaper00043908
- T10A3.2 (ncRNA): (allele) WBPaper00043908
- T10A3.5 (ncRNA): (allele) WBPaper00043908
- tom-1 (Lethal giant larvae homologue 2 domain-containing protein;V-SNARE coiled-coil homology domain-containing protein): (allele) WBPaper00043908
- tph-1 (Biopterin-dependent aromatic amino acid hydroxylase family profile domain-containing protein): (allele) WBPaper00043908
- trpa-1 (Ion transport domain-containing protein;Transient receptor potential cation channel subfamily A member 1 homolog): (allele) WBPaper00043908
- unc-1 (Band 7 domain-containing protein;Protein unc-1): (allele) WBPaper00043908
- unc-10 (Rab-3-interacting molecule unc-10): (allele) WBPaper00043908
- unc-103 (Cyclic nucleotide-binding domain-containing protein;Potassium voltage-gated channel unc-103): (allele) WBPaper00043908
- unc-2 (Voltage-dependent calcium channel type A subunit alpha-1): (allele) WBPaper00043908
- unc-26 (Synaptojanin): (allele) WBPaper00043908
- unc-32 (V-type proton ATPase 116 kDa subunit a 1): (allele) WBPaper00043908
- unc-7 (Innexin;Innexin unc-7): (allele) WBPaper00043908
- unc-77 (Sodium leak channel NALCN): (allele) WBPaper00043908
- unc-86 (Transcription factor unc-86): (allele) WBPaper00043908
- unc-9 (Innexin;Innexin unc-9): (allele) WBPaper00043908
- W07E11.1 (glutamate synthase (NADH)): (allele) WBPaper00043908
- ZK1290.18 (ncRNA): (allele) WBPaper00043908
- zyg-9 (Zygote defective protein 9): (allele) WBPaper00043908

Further genes annotated to more specific terms (196):
21ur-14100, 21ur-14233, 21ur-2262, 21ur-4260, 21ur-4646, 21ur-5158, 21ur-7268, 21ur-8078, acc-4, acd-2, acd-5, acr-10, acr-11, acr-14, acr-18, acr-19, acr-2, acr-21, acr-3, acr-9, apb-1, asic-1, bas-1, basl-1, C01G10.20,
C02D4.9, C15C8.6, C15C8.8, C25D7.19, C38D9.2, cat-4, daf-5, dat-1, del-1, del-4, del-7, delm-1, delm-2, dnc-1, dop-3, dop-4, dpy-20, eat-16, egas-2, egas-3, egg-5, egl-10, egl-11, egl-13, egl-14,
egl-15, egl-17, egl-18, egl-19, egl-2, egl-20, egl-24, egl-27, egl-28, egl-30, egl-31, egl-36, egl-4, egl-40, egl-44, egl-49, egl-5, egl-50, egl-6, egl-7, egl-9, F53F10.9, F54E4.4, F55A8.7, flp-10,
flp-11, flp-16, flp-17, flp-18, flp-19, flp-21, flp-28, flp-33, flp-6, flr-1, gly-2, gpa-11, gpa-13, gpa-14, gpa-15, gpa-16, gpa-17, gpa-4, gpa-6, gpa-7, gpa-8, gpc-1, hcf-1, ins-16, ins-18,
ins-25, ins-27, ins-28, ins-4, jnk-1, K11G12.9, lev-1, lev-8, lon-2, lov-1, mec-10, mod-1, mod-5, nca-2, nlp-1, nlp-12, nlp-14, nlp-15, nlp-17, nlp-20, nlp-3, npr-1, npr-10, npr-11, npr-12,
npr-20, npr-3, npr-4, npr-9, ocr-3, ocrl-1, octr-1, pmk-1, rab-3, sem-4, ser-1, ser-2, ser-4, ser-5, ser-6, ser-7, sma-2, sma-3, snf-11, snf-2, snf-4, snf-5, snf-7, snf-9, srp-8,
sup-9, T14B1.1, T19A6.1, tdc-1, trp-1, trp-2, trp-4, trpa-2, trpl-2, tyra-2, unc-101, unc-104, unc-105, unc-108, unc-115, unc-116, unc-118, unc-122, unc-14, unc-16, unc-18, unc-29, unc-3, unc-30, unc-31,
unc-34, unc-37, unc-38, unc-4, unc-40, unc-42, unc-44, unc-55, unc-60, unc-63, unc-68, unc-69, unc-75, unc-76, unc-79, unc-8, unc-80, unc-89, unc-98, vab-7, ZK1010.t1
